mitochondrial ADP transmembrane transport
Candida dubliniensis CD36, Gene Ontology annotations

The process in which ADP is transported across a mitochondrial membrane, into or out of the mitochondrion.

Identifier: GO:0140021
Parent terms: is a ADP transport; is a purine-containing compound transmembrane transport; is a nucleotide transmembrane transport
Aspect: biological process
Evidence codes: IEA electronic annotation

Genes annotated directly (1):
- PET9 (ADP/ATP carrier protein): acts upstream of or within, IEA
